Organism: Homo sapiens
Source: miEAA, miRTarBase mature

microRNAs (109):
- hsa-miR-10a-5p
- hsa-miR-10b-5p
- hsa-miR-1237-3p
- hsa-miR-125b-2-3p
- hsa-miR-1271-3p
- hsa-miR-1273h-5p
- hsa-miR-1277-5p
- hsa-miR-143-3p
- hsa-miR-149-3p
- hsa-miR-150-5p
- hsa-miR-186-3p
- hsa-miR-193b-5p
- hsa-miR-204-3p
- hsa-miR-2116-3p
- hsa-miR-221-5p
- hsa-miR-24-3p
- hsa-miR-30b-3p
- hsa-miR-3116
- hsa-miR-3149
- hsa-miR-3170
- hsa-miR-3176
- hsa-miR-3192-5p
- hsa-miR-339-5p
- hsa-miR-340-3p
- hsa-miR-3614-3p
- hsa-miR-3689a-3p
- hsa-miR-3689b-3p
- hsa-miR-3689c
- hsa-miR-371a-5p
- hsa-miR-371b-5p
- hsa-miR-372-5p
- hsa-miR-373-5p
- hsa-miR-3922-3p
- hsa-miR-3974
- hsa-miR-411-5p
- hsa-miR-4252
- hsa-miR-4265
- hsa-miR-4284
- hsa-miR-4296
- hsa-miR-4314
- hsa-miR-4322
- hsa-miR-4421
- hsa-miR-4433a-3p
- hsa-miR-4438
- hsa-miR-4455
- hsa-miR-4457
- hsa-miR-4534
- hsa-miR-4640-5p
- hsa-miR-4646-5p
- hsa-miR-4653-3p
- hsa-miR-4683
- hsa-miR-4684-5p
- hsa-miR-4708-5p
- hsa-miR-4713-5p
- hsa-miR-4719
- hsa-miR-4726-5p
- hsa-miR-4728-5p
- hsa-miR-4755-3p
- hsa-miR-4767
- hsa-miR-4768-3p
- hsa-miR-4768-5p
- hsa-miR-4770
- hsa-miR-4786-5p
- hsa-miR-4793-5p
- hsa-miR-4794
- hsa-miR-5011-5p
- hsa-miR-5089-5p
- hsa-miR-513b-5p
- hsa-miR-532-3p
- hsa-miR-550a-3-5p
- hsa-miR-550a-5p
- hsa-miR-550b-2-5p
- hsa-miR-5580-3p
- hsa-miR-5699-3p
- hsa-miR-6088
- hsa-miR-6089
- hsa-miR-616-5p
- hsa-miR-619-5p
- hsa-miR-624-3p
- hsa-miR-6502-3p
- hsa-miR-6504-3p
- hsa-miR-6506-5p
- hsa-miR-6508-3p
- hsa-miR-6514-5p
- hsa-miR-661
- hsa-miR-664a-5p
- hsa-miR-6726-3p
- hsa-miR-6779-5p
- hsa-miR-6780a-5p
- hsa-miR-6785-5p
- hsa-miR-6799-5p
- hsa-miR-6807-5p
- hsa-miR-6809-3p
- hsa-miR-6827-3p
- hsa-miR-6832-5p
- hsa-miR-6833-3p
- hsa-miR-6849-3p
- hsa-miR-6855-5p
- hsa-miR-6883-5p
- hsa-miR-6888-5p
- hsa-miR-6889-3p
- hsa-miR-6890-5p
- hsa-miR-7106-5p
- hsa-miR-7151-3p
- hsa-miR-7977
- hsa-miR-8055
- hsa-miR-8073
- hsa-miR-8082
- hsa-miR-8485

microRNA set: ZNF878
